GATA2
Homo sapiens, Harmonizome dataset JASPAR Predicted Human Transcription Factor Targets 2025

GATA binding protein 2. This gene encodes a member of the GATA family of zinc-finger transcription factors that are named for the consensus nucleotide sequence they bind in the promoter regions of target genes. The encoded protein plays an essential role in regulating transcription of genes involved in the development and proliferation of hematopoietic and endocrine cell lineages. Alternative splicing results in multiple transcript variants.[provided by RefSeq, Mar 2009] (NCBI Entrez Gene Database, 2624)

Link: https://ncbi.nlm.nih.gov/gene/2624
Set type: transcription factor
Association: target gene-transcription factor associations predicted using known transcription factor binding site motifs
Measurement: association by computational motif search

Genes (1421):
H4C15 EBI3 NPIPA8 GPHRA OR2D3 TECRL SPINT4 AMBN NUF2 NT5DC3 IRAG2 CLEC1B TRPA1 PNKD FLG TRIML2 NNMT SIRPA RGS18 OR2T2 SULT2A1 COPS2 KRT222 EXOSC7 PRPS1L1
DEFB114 PLPPR3 LRTM3 PPP1R3A GNB5 HEPACAM2 FBXW10 DDX60L PCDHB1 AGTR1 DSCAM DEFB110 CXCL10 OR5AR1 OR6Y1 IL18 CIROP HINT1 OR4L1 NTNG2 TECTB EFCAB7 SELE RPS6KA6 OR14I1
GPR21 ZBTB9 SPRR2G BMP10 NR5A2 MYL7 OR4C16 ATAD1 CSPG5 PDZD2 ANK2 ATP12A CD200R1 AKR1E2 BBX OR10A7 NEK11 RIGI OR10G4 ALG10B CWC27 KRTAP4-1 RYR1 OR11H7 PPIL3
SLC14A2 SERF1A SERF1B CRLS1 USP1 SPX COL15A1 IQCF6 VIT RIOK3 SAA2 LRGUK NAXE OR4K13 CYLC1 NAALADL2 OR52E1 CKMT1A CKMT1B IMPG1 FPGT-TNNI3K PSMB2 PLEKHO1 GAPT SLC26A3
CCDC91 HBS1L SLC26A7 KDM4F RNF10 C1QTNF9 RCC1 GABRG2 DUSP19 ADAD2 OR4K15 EGF HAVCR1 CCDC126 OR2AG1 OR4C13 TMEM140 UBE2E3 CATSPER3 ADCY10 LEKR1 LHPP HLA-DQB2 TIGD1 DEFB119
H3C7 CCDC47 GUCY1A1 TNFRSF17 KLHL28 DEFB129 NOL6 DEFB109B SLC39A13-AS1 SAMD7 SORBS3 SWT1 MEF2A CHST11 ARHGEF7 VAMP7 CACNA1D NXPE1 AATF CXCL8 TDO2 CD200R1L ELF3 CYP3A7-CYP3A51P OR14C36
AHSP SLC18A1 CD40LG VDAC2 FCGR2A OR1L3 TRAF1 PCDHGA3 UTP25 SPARCL1 CD86 OR52I2 CPO MEP1A BMPER THEMIS RIBC1 CYP3A4 RALGAPB APOA2 ARL13B PRPF38B PLS1 GATA1 CYTIP
RMND1 TGIF2 KDM3A SREK1 AKR1C1 SOX3 ADAM2 DNAJC13 LRIT3 CCNB1IP1 IGFL2 BLTP1 UCK2 TMCO1 USP30 NOL11 TNIP3 PRSS37 GPR85 PRDX5 MYL3 ABCB5 CST9L CDK7 WDR7
PPBP PAMR1 PPM1A PCDHB5 ADAM28 ZMAT2 PSMA6 GRXCR2 WFDC2 SH3RF2 MOGAT3 GDF11 ZNF850 SLC9A4 H1-7 PRSS55 OR52K1 COASY OR13C8 C1GALT1C1L DGKD MYBPC1 CYP2U1 CLK4 LAMA4
SLC4A5 CSRP1 TRIM69 GRID2 CLEC4F SEC14L5 TMOD1 FGF7 DAZ2 DAZ4 FRMD6 OR9Q2 CLEC2A PLPPR2 PRRG4 FCRL3 AADACL4 KCNMB3 STAT4 SMCP IL18RAP PREX2 RESF1 IL36RN TMPRSS11D
IL36B OR12D2 RTN4 CNTNAP2 OR4N5 OR2C3 HNRNPCL4 RNF138 CCDC54 ANGPTL5 PLN DIMT1 IPO11 LDAF1 BTNL8 OR10AG1 TAS2R60 DLC1 CD163 CXXC1 OR2F2 RAB40A SCYGR4 ROBO4 SH3YL1
NIF3L1 TDRD12 PROC AIF1 PRSS58 DEFB130A DEFB130B ANXA1 ARL13A MYOM2 TM4SF5 ICE1 EAPP CMTM8 H4C7 ACSM6 SLC25A21 FAM216B SDC2 ABI2 OR2M3 OR1N2 PIK3C2G IL20 ABCB1
INPPL1 APIP FOXL1 FCRLB TAC4 OR2M2 LIPH PSMA7 CLEC7A SOX17 LYZL4 GHRH SPAM1 CHRM3 ST6GALNAC5 NOC3L DEFB112 OR52J3 TLR7 QPCTL TPBG MMRN1 KDM8 TIMD4 CPA2
ZNF615 TAS2R1 MBNL1 SPRR2A KRCC1 HCLS1 COX15 OR4F3 H2AC11 PSMA8 DKK2 MRPL37 ANGPT2 NT5C1B-RDH14 RAB33B STK4 TMEM144 CDH13 NDUFB4 SLC2A11 ATP6V1G3 SLAMF6 PRRC1 BAX OR8U1
GPR18 EIF4E2 ARHGDIB HECA OR5AU1 DYRK1A UBAP1L GPR87 EYS TECTA USP18 LRRC19 GLYATL2 OR4N4 INSL4 ANKFN1 GGA2 FBXO28 OR5K1 OR11H2 CFH NEK7 HEPN1 TRAT1 FOS
CCDC38 TEX47 TMEM169 RGS7BP RGS4 ZBTB38 LDHD PPP1R27 GBP7 DLX4 MBOAT4 TMEM202 PTGDR SLU7 PTTG1 OR5K2 PRB3 IFIT1 OR4C45 PHF11 RCOR3 KRTAP19-5 AGL ASB4 ADH6
DEFB126 TXLNB RSPH9 CPNE1 TMEM126A CLXN UTRN SP8 DIDO1 SMCO2 MGAT4C P2RY13 TXK RNF2 OR6F1 CCR5 SERINC2 PIGK LYRM9 OR2T12 VPS45 LIPN NPL GLYATL3 CCDC167
RPUSD2 OR5L2 GRXCR1 TRIM5 ZDHHC22 LY6S-AS1 OR2B3 PAFAH1B3 CRYBA4 DEFB132 TRIM26 ADAM22 KRTAP19-6 PLAC8 GAP43 LAMP2 LAMTOR4 SLC10A6 ARR3 CRISP2 TRIM51 LRRC37A3 SP140 ATP4A ZNF525
FBXO17 OR8G1 DRAM1 KANSL3 ENAM FER1L5 TXNDC9 FRS2 CREB3L4 CCL14 CACNG8 DEFB134 OR4C3 F13B NDUFA2 NPR1 GCG IFNG JAM3 CRB3 SRY ZNF223 ZNF678 SLITRK1 ASB8
BMS1 REELD1 MPG MPV17 PSG9 PSG8 PFKP TRIM39-RPP21 HPX ESR1 PNLIPRP1 POFUT1 PLAGL2 DYNLT5 ZNF583 SLC6A14 C1QTNF1 MRGPRX2 TERB2 MCM8 APOOL TNFRSF19 PINK1 HSFY2 PDE8B
GSG1 OR1J4 EFCAB3 CD3E TNFSF10 ESD RAB2B PCDHGA4 CYP11B1 GORAB GCNA ITGA1 PELO ENPEP KIF5C DEFB121 CTNNA2 MROH7 CD247 OR9K2 ZAN TAS2R42 PCDHB4 MGAT4A LCE3B
TOX4 AQP7 OR52W1 HTR2B LIPM KCTD3 GNAT3 HIRA NANOGNB WDTC1 PRKAB1 SMPDL3A ERC2 PCDH9 OR8I2 ECT2 LIPJ SCPPPQ1 SKIC3 RPA3 KRT28 LGALS14 LRIG3 TMEM191B CD163L1
IAH1 TAS2R3 CYP2S1 GUCA1ANB-GUCA1A B4GALNT3 BATF COLEC10 ARMCX4 SCAND1 OR5M11 VAT1 CCDC174 PROS1 AQP10 ZNF761 NDRG1 GATA4 CPA5 PCDHGB1 HTN3 SPATA31F1 SLTM ICOS DHDDS OR6Q1
SRXN1 RD3 PHF2 CFAP73 ADGRL2 ADAM23 RFPL4AL1 RFPL4A OR4X1 GAGE12C GAGE1 GAGE13 GAGE12H GAGE12J GAGE12D GAGE12E GAGE12F GAGE12G GAGE2E GAGE2A OR2T7 SP6 COL14A1 FGF13 RAPH1
HMCN1 PCDHA12 PIGN BEST4 RELCH TAS2R4 KRTAP22-1 CCAR2 CNDP1 ALDH6A1 SLC2A2 ARHGAP44 MRS2 PIWIL3 OR5B3 DCTN1 HLTF OR6C3 SLC10A1 ZFP64 ZNF331 CABLES1 CERS2 XIAP OR5M1
ANKRD66 OR2V2 DEFB116 FABP2 NPIPB7 MRPS14 SMIM39 SCP2D1 GBA3 CCR5AS PFDN1 LGALS13 KEL LOXL2 ZBBX DMAP1 OOSP1 REG4 DCT S100Z PEX7 C4B C4A DGAT2L6 MAP9
WDR31 RPL4 PLEKHM3 MT3 PPIF ACSF3 RIOK1 EPC2 FGD4 KCNK2 SLFN12L NEU2 LOC101928965 SAMSN1 GDAP1L1 GPD1 DCSTAMP GHR RPAP1 KRTAP2-3 DUSP13B VPS13A GRIA1 KRTCAP3 APOL2
GFRA1 MYPN HSFX3 OR10A2 COL19A1 PCDHA6 RBAK-RBAKDN BMP6 SETMAR PARD3 LPL ATF6 STAT2 TBC1D19 IL23R TTLL4 RRS1 OR5W2 SGCB CXCL9 OR4C6 ZNF491 OTOR SART3 GALK2
OPRM1 CDH26 DTWD1 FAM227B OBI1 NBR1 BRCA1 SMIM9 PIR MTFR1 MROH9 IFNE CPNE2 MED4 CDH11 SPANXN3 TBC1D4 AKR1B15 PYDC5 RTL9 MDH1 VGLL1 POLR2C WDR11 EXOSC8
ERLIN2 PDPK1 PNLIP STOML3 AREG OR2G3 CTTN PTGS2 OR2W1 SLC30A6 PIN4 EBLN1 OR2W3 CPT2 FCSK NMS OR6N1 OR1S2 HHAT GSTO1 HUS1 OR4A15 RADX TNPO1 ZPLD1
DCAF7 MAGEB4 UBR3 STXBP3 RAD18 COX7C MAGEB2 CEP85L H1-4 TMC5 KCNK3 OMG CRYGS LIN37 KDM4C MDFIC2 GFRAL NPRL3 TLR10 PITRM1 OR6C1 NPIPB8 SCOC SAMM50 PLEKHG7
PPIG PLCL1 OR3A1 KRTAP9-4 GORASP1 RNF13 MRPS35 OR6V1 FAM151B CDH10 SPATS2L HMMR ZNF227 LGALS3 SMR3B SLITRK6 SLC34A1 FBXO34 DIO2 IL17F ROGDI PCDHGA6 CSNK1A1L NLRP4 PPIAL4E
ZNRF4 ATP6V0A4 LY9 PLA2G12B PLCL2 ALKBH3 SLC5A12 TNFAIP6 CUL5 CLDN18 BUB1B-PAK6 CLEC12B DNM3 KRT13 EMB PDCD2 ABRACL OR2A2 OR10G9 GNAT2 LMNTD1 TLCD4 KRTAP2-2 LPCAT2 IL22
PGM5 SEPTIN14 FARSA VCX3B DENND10 BICDL1 IGSF6 MGP SLC38A1 SMNDC1 AGXT OR1L4 FAM13B ZFP42 OR56B4 RAD52 ERC1 OR4K2 KLRB1 LCE1F LCE1C PCDHB14 SEMA3C SOCS2 SUPT20HL1
TMEM176B SNRNP70 CCDC81 OR8H1 TMC3 MAP2K5-DT CCT8 EEF1AKMT3 GABRA1 ZMAT1 PCDHB13 PAK4 PICALM ABCA8 TNFAIP1 IFT20 OXNAD1 DMAC2 TGM5 PGC PIGU MAB21L1 MTHFD1L CEACAM1 CHCHD5
GABRP CGN DDX39B TUBAL3 HEPH SPINK7 MARF1 DRC8 MFGE8 SPRR2F ESR2 DEFB123 MRGPRX4 GJB3 RCHY1 THAP6 ADGRG5 CCT2 RAET1E SELENOW B3GNT3 CASP9 KLK15 GABRQ LEAP2
USP17L12 TRIM23 IAPP TAFA2 SPATA17 PEX11B CD4 RPS20 SLC5A5 SLC8A1 CASP12 AKR1C4 NUDT6 HSPA9 R3HCC1 SPEM2 MS4A8 NOX1 DCPH1 NXPE2 SPRR3 SLC25A53 OR2A5 MS4A12 L3MBTL3
ATG16L1 CRBN MIURF ADAM18 HSD17B13 HSFY1 PDE6D ATG5 WASH8P ELP3 DLGAP5 OR8B12 HIVEP2 KRTAP19-2 DCAF8L2 CNEP1R1 PHF24 TBC1D14 STK17B EPCIP FASTKD1 SOAT2 DNAJC11 TMEM106C PDHX
OR52P1 DEFA4 H2BC4 DYNC2LI1 LCE2A DHRS2 TPST2 IMPACT PPIP5K2 MICA DGKB SNRPN GIN1 MYCBP2 ERAP2 VPREB1 PSMC6 RBM45 DDHD2 MS4A15 SIPA1 TLN1 SLC39A12 KLHL6 TXNDC2
AMY2A TANK PHACTR1 TSPAN11 AKAP14 SSC4D ZFYVE9 OS9 TAB3 CYP2C19 TCL1B LRRC52 PCDHB9 CYP2C9 OR6C68 DIS3L SCYGR6 PMP2 ZSCAN20 SLC25A45 FMO4 RAD51 RTN4IP1 BTN3A3 MXD1
USP7 DYNC1LI2 KNL1 RPL7L1 SRPK2 AMBP KRT1 ACSM4 ANKUB1 CCDC80 SLC71A1 LRRC28 PIH1D2 NKAPD1 SNRPD2 EXOSC5 CDH18 OR6C74 TRRAP PCDHA7 SSBP1 MAGEB18 OR5AC2 KRT23 SLITRK2
ARMCX3 ZCCHC4 JADE2 SLC4A1 OR51E2 OR51C1 CCP110 DPH3 RCBTB2 CFHR3 LACTB2 PKIA OR5D16 SWSAP1 OR2F1 RAP1B ITGBL1 ZFX FAM9B ADH1A IFNAR1 HPCAL1 METTL5 ATG7 OR56B2
ALDH1A1 C1S LCE1E BRSK1 FUT4 EXOC1 VCX NUBP2 DPP10 PIWIL4 LYPLAL1 GALNT12 PCK1 RBM46 LUC7L3 ZMYM3 FBXO40 KRTAP9-7 CCDC39 REG3A SEM1 UMPS SLC25A18 OR2T5 UFL1
GDPD1 NOCT KIF18A METTL15 SLC16A7 TMPRSS11E RNF180 GPATCH2L TCERG1 HSFX4 EXTL3 NEUROD2 TMEM191C CLDN5 OBP2A ST3GAL6 FYB1 MORN4 CLEC2D OXA1L IGFBP2 MEGF8 TREX1 TNKS ZNF750
GYS2 OR1D5 SLC41A3 SELENOT ERICH3 ZC2HC1B WDR88 PLPP6 CCDC70 MGST1 AGBL3 IL33 AGGF1 ADH7 TYRP1 UGT2A3 BAG2 ALOX5AP KIF2B MFAP5 OR2Z1 KIF2C ADCK2 KLHL38 OLR1
KLHL8 FLG2 FAM90A10 FAM90A19 KRTAP13-1 GNG11 NECTIN3 SLC39A13 NLRP7 ARAP1 SLC25A46 PCDHGB3 SLC35A3 IFNL1 XIRP2 TMED9 COL5A2 VPS26A TRMT9B MSR1 KLHL41 SLC13A4 RBMXL3 FAM185A PRXL2A
MOSMO GOSR2 SCO1 OR8K3 KIAA0825 TRIM49D2 OR4C15 TRAFD1 MLPH SCN10A PACRG AP5Z1 CDYL TRIM22 WFS1 FCER2 PCCB ART4 SLC25A38 TAAR2 CTAGE1 FNDC5 CTR9 EXOC3L2 CYRIB
EPSTI1 PRR20G FGF6 DLGAP3 AGRP MRPS15 SNRPA1 AWAT2 POU2F3 PBOV1 SPMAP2L OR5A2 PAICS OR2AT4 KRT12 FOLR2 ERICH6B EML4 ZNF214 KCNJ16 TRIM64C TMEM150B HAVCR2 OR51A7 ITK
DBR1 TRDN GABPA FPR2 ZBED2 ADD1 ZSCAN21 KRT6A ANKRD54 DNAAF3 ZP4 EPN3 ZNF485 FAM229A ASCL5 CMSS1 PIGS GMEB1 OPN1MW3 F9 GJA8 RPE65 ANAPC15 TGFBR2 HHLA1
M6PR CSRP3 UBA5 TCEAL7 SCN2A SPAG17 DGCR6L FCRLA DVL2 G6PC2 FOXN2 TAS2R50 GMNN SPRR5 BTN3A2 KCNK7 CPHXL2 GSTA3 HERPUD2 LITAF IRGM OR11H6 IL9 TSPAN13 ZNF493
HGD CYB5R5 FAM153A SPATA31F3 PCDHGA1 FANCI OR4X2 RAB17 RAD54L LYZ FUT9 ASAH2 UBE2NL RBM7 CCT7 PRADC1 MARCO KRTAP21-2 OR8J1 TULP2 ZNF292 CCDC14 ANO5 UNC5D AQP4
ZNF155 ALKBH4 CD53 SCAF8 PCARE KLRC3 TMA7 CIMIP1 GPBAR1 THBS2 RLF SCN1A GPR151 DKK4 HSPB8 NENF SLMAP PPP1R16B TYW2 ABCB4 ATXN7 TRIT1 THOC7 ACE2 ADAM7
PEDS1 RAB40AL PHOSPHO2 KLHL23 CFAP210 PMEL MUC4 MUC13 CCDC150 MRPL48 KIF1A VSIG2 PYDC2 TM4SF19 GREM1 USP49 SARM1 CRYBB2 TMX3 CHRNB2 SCGB3A2 ZIK1 CCDC102B RPL3 ZNF710
SRP9 EVI2A RPUSD4 SRPRB SIRAL1 NQO1 NHLH2 YAE1 CES5A FAM237A AAAS SH3BGRL SETD1A HNRNPH3 HMGN5 OR10H2 OR4N4C CEACAM6 KRTAP19-4 NPIPB15 DEFB108B HSPA4 ENTHD1 EOLA1 DDI2
TSC22D3 PRB4 FIGN IL31RA ERI1 TSPAN19 MMAA LRRIQ1 TSGA13 LRRTM2 RBL1 MUC7 CNTF UGT2A1 LRRN4 ZFYVE1 GRIA2 MEX3C BTBD8 CEP112 IL20RB YIPF1 TPH2 AMELX KDM5D
ZNF705A OR1K1 PALLD DRC7 CRHBP ERCC8 RFX5 NDUFAF2 RRAS2 TLDC2 SLC16A10 LY86 KRTAP3-1 TMEM8B METTL16 ZWILCH SPNS1 LRG1 MARCHF7 ZFP36 ZNF805 TUSC3 OR56A3 CD69 CFAP47
ASCL4 NQO2 MIOX ODAD4 OR3A3 EIF3L LCE4A SAA2-SAA4 WFDC8 ARFGEF2 NLRP9 BMP4 PSG7 PSG3 CTAGE8 KLK8 CTAGE9 CTAGE6 DHRS3 IFITM10 AASS
